Gene set: tumorinfiltrating
Species: Homo sapiens
Database: Harmonizome dataset GeneRIF Biological Term Annotations
Set type: biological term
Association: gene-biological term associations from literature-supported statements describing functions of genes
Measurement: association by literature curation

Genes (47):
IL2RA, TNFRSF9, CSF1R, TNFRSF10A, TLR9, CCL3, PDCD1, CTAG1B, CCL2, TPI1, CALCA, CD247, VEGFA, KRAS, XAGE1B, HRAS, CD163, PTEN, SPATA2, CD69, CCR2, TNFRSF10B, CD4, CD83, MMP2,
FOXP3, CCR5, IL18, ITGAM, TGFB1, STAT3, LCK, CCL5, CCL4, CD1A, HLA-DMB, NOS2, TNFSF15, LAG3, JAK2, IRAK3, FASLG, CD274, IL23A, IFNG, PTGS2, ITGAE
